heart valve disease
Rattus norvegicus, Rat Genome Database disease ontology annotations

A heart disease involving one or more of the four valves of the heart (the aortic and mitral valves on the left and the pulmonary and tricuspid valves on the right).

Identifier: DOID:4079
Synonyms: heart valve diseases; Valvular Heart Disease; Valvular Heart Diseases
Parent terms: is a heart disease
Child terms with annotated genes: tricuspid valve disease (27); rheumatic heart disease (24); pulmonary valve disease (131); mitral valve disease (64); aortic valve disease (341); Heart Valve Prolapse (37); Pulmonary Atresia (25); Cardiac Valvular Dysplasia (3)
Further genes annotated only to more specific terms: 508
Evidence codes: IDA direct assay; ISO sequence orthology; ISS sequence or structural similarity

Genes annotated directly (34):
- Ace (angiotensin I converting enzyme): susceptibility, ISO PMID:12578328
- Adamts19 (ADAM metallopeptidase with thrombospondin type 1 motif, 19): ISO from CTD PMID:31844321
- Adamtsl2 (ADAMTS-like 2): ISO from CTD PMID:18677313
- Bglap (bone gamma-carboxyglutamate protein): ISO from CTD PMID:21335463
- C6 (complement C6): ISO from CTD PMID:21335463
- Casp3 (caspase 3): ISO from CTD PMID:21335463
- Ccl2 (C-C motif chemokine ligand 2): ISO from CTD PMID:21335463
- Ccl6 (C-C motif chemokine ligand 6): ISO from CTD PMID:21335463
- Col18a1 (collagen type XVIII alpha 1 chain): ISO from CTD PMID:21335463
- Col1a1 (collagen type I alpha 1 chain): ISO from CTD PMID:21335463
- Col1a2 (collagen type I alpha 2 chain): ISO from CTD PMID:15077201; ISO PMID:15077201; ISO PMID:16816023
- Fcgr1a (Fc gamma receptor 1A): ISO from CTD PMID:21335463
- Fgfr1 (Fibroblast growth factor receptor 1): ISO from CTD PMID:30008375
- Galnt1 (polypeptide N-acetylgalactosaminyltransferase 1): ISS from MouseDO
- Htr2b (5-hydroxytryptamine receptor 2B): ISO from CTD PMID:10617681 | treatment, IDA PMID:19346455
- Il18 (interleukin 18): ISO from CTD PMID:21335463
- Il1b (interleukin 1 beta): ISO from CTD PMID:21335463
- Itgb2 (integrin subunit beta 2): ISO from CTD PMID:21335463
- Jak2 (Janus kinase 2): ISO from CTD PMID:21335463
- Lcn2 (lipocalin 2): ISO from CTD PMID:21335463
- Lrp5 (LDL receptor related protein 5): ISO PMID:16631011
- Lsp1 (lymphocyte-specific protein 1): ISO from CTD PMID:21335463
- Ly86 (lymphocyte antigen 86): ISO from CTD PMID:21335463
- Mmp2 (matrix metallopeptidase 2): ISO PMID:24093773
- Mmp9 (matrix metallopeptidase 9): ISO PMID:24093773
- Notch1 (notch receptor 1): ISO from CTD PMID:22110751
- Pcdha9 (protocadherin alpha 9): ISO from CTD PMID:28530678
- Ptpn6 (protein tyrosine phosphatase, non-receptor type 6): ISO from CTD PMID:21335463
- Pycard (PYD and CARD domain containing): ISO from CTD PMID:21335463
- Ripk3 (receptor-interacting serine-threonine kinase 3): ISO from CTD PMID:21335463
- Spn (sialophorin): ISO from CTD PMID:21335463
- Spp1 (secreted phosphoprotein 1): ISO from CTD PMID:21335463
- Timp1 (TIMP metallopeptidase inhibitor 1): ISO from CTD PMID:21335463
- Tnf (tumor necrosis factor): ISS from MouseDO
